# host-mediated activation of viral genome replication

Organism: Homo sapiens
Source: Gene Ontology annotations
Aspect: biological process
Evidence codes: IDA direct assay; IEA electronic annotation; IMP mutant phenotype

A process in which a host organism initiates, promotes, or enhances the normal execution of viral genome replication.

Genes annotated directly (10):
- EEF1A1 (eukaryotic translation elongation factor 1 alpha 1): involved in, IDA in interaction with taxon 2697049 PMID:33495306
- NUCKS1 (nuclear casein kinase and cyclin dependent kinase substrate 1): involved in, IMP in interaction with taxon 11706 PMID:25116364
- PIK3C3 (phosphatidylinositol 3-kinase catalytic subunit type 3): involved in, IDA in interaction with taxon 2697049 PMID:34320401
- PPIB (peptidylprolyl isomerase B): involved in, IMP PMID:15989969
- STOM (stomatin): involved in, IEA
- TBC1D20 (TBC1 domain family member 20): involved in, IMP (has input UniProtKB:P27958) PMID:17686842
- VAPA (VAMP associated protein A): involved in, IDA (has input UniProtKB:Q99IB8) PMID:19515777; IEA
- VAPB (VAMP associated protein B and C): involved in, IDA PMID:19515777; IEA
- YTHDC2 (YTH N6-methyladenosine RNA binding protein C2): involved in, IMP (has input UniProtKB:P27958) PMID:21559518
- ZFYVE1 (zinc finger FYVE-type containing 1): involved in, IDA PMID:35551511

Identifier: GO:0044829
Synonyms: positive regulation by host of viral genome replication
Parent terms: is a host-mediated activation of viral process; is a host-mediated perturbation of viral genome replication
